Organism: Mus musculus
Source: Rat Genome Database disease ontology annotations
Evidence codes: IAGP association of genotype and phenotype; ISO sequence orthology

Genes annotated directly (1):
- Dsg4 (desmoglein 4): IAGP from MouseDO; ISO from CTD; ISO from OMIM

Disease: hypotrichosis 6
A hypotrichosis that has material basis in a autosomal recessive mutation of the DSG4 gene on chromosome 18q12.1.
Identifier: DOID:0110703
Synonyms: DSG4-RELATED CONDITION; HTL; HYPT6; LAH; LAH1; localized hypotrichosis, autosomal recessive
Parent terms: is a autosomal recessive disease; is a hypotrichosis
